Organism: Schizosaccharomyces pombe
Source: Gene Ontology annotations
Aspect: biological process
Evidence codes: IBA biological aspect of ancestor

Genes annotated directly (2):
- SPOM_SPCC622.14 (GTPase-activating protein): involved in, IBA
- glo3 (ARF GTPase-activating protein): involved in, IBA

GO term: COPI coating of Golgi vesicle
The addition of COPI proteins and adaptor proteins to Golgi membranes during the formation of transport vesicles, forming a vesicle coat.
Identifier: GO:0048205
Synonyms: COPI coating of Golgi-derived vesicle
Parent terms: is a Golgi transport vesicle coating; part of COPI-coated vesicle budding
